Organism: Homo sapiens
Source: Rat Genome Database disease ontology annotations
Evidence codes: IAGP association of genotype and phenotype

Genes annotated directly (1):
- BUB1B (BUB1 mitotic checkpoint serine/threonine kinase B): IAGP from OMIM; IAGP from ClinVar PMID:24033266; IAGP from ClinVar PMID:25741868

Disease: Premature Chromatid Separation Trait
Identifier: DOID:9007183
Synonyms: PCS; TOTAL PREMATURE CHROMATID SEPARATION TRAIT
Parent terms: is a Chromosome Aberrations
